# manganese ion binding

Organism: Rattus norvegicus
Source: Gene Ontology annotations
Aspect: molecular function
Evidence codes: IBA biological aspect of ancestor; IDA direct assay; IEA electronic annotation; ISO sequence orthology; ISS sequence or structural similarity

Binding to a manganese ion (Mn).

Genes annotated directly (17):
- Arg2 (arginase 2): enables, IBA
- Adcy10 (adenylate cyclase 10): enables, IDA PMID:7225326
- Nudt3 (nudix hydrolase 3): enables, ISS; IEA; ISO
- Mppe1 (metallophosphoesterase 1): enables, ISS
- Pck1 (phosphoenolpyruvate carboxykinase 1): enables, IDA PMID:17685635; IBA; ISO
- Pim1 (Pim-1 proto-oncogene, serine/threonine kinase): enables, ISS; IEA; ISO
- Me1 (malic enzyme 1): enables, ISS; ISO; ISS PMID:7622060
- Cdipt (CDP-diacylglycerol--inositol 3-phosphatidyltransferase): enables, IDA PMID:7998949
- Fen1 (flap structure-specific endonuclease 1): enables, IBA; ISO
- Galnt1 (polypeptide N-acetylgalactosaminyltransferase 1): enables, ISS; IEA; ISO
- Adprm (ADP-ribose/CDP-alcohol diphosphatase, manganese-dependent): enables, IBA
- Adcy2 (adenylate cyclase 2): enables, IDA PMID:10427002
- Mpped2 (metallophosphoesterase domain containing 2): enables, IDA PMID:21824479
- Arg1 (arginase 1): enables, IDA PMID:12820884; IBA
- Slc11a2 (solute carrier family 11 member 2): enables, IDA PMID:9242408
- Sod2 (superoxide dismutase 2): enables, IDA PMID:19384983; ISS; IBA; IEA; 1 more
- Impa1 (inositol monophosphatase 1): enables, IDA PMID:9462881; ISO

Genes annotated directly: enables, ISO (20):
Abo, B4galt1, B4galt7, Dyrk2, Exd2, Fam20c, Galnt3, Galnt4, Hmgcl, Idi1, Large1, Mgat1, Nek4, Nudt16, Nudt8, Ppm1k, Ppm1m, Primpol, Prkaca, Wrn

Genes annotated directly: enables, IEA; ISO (11):
- Galnt2 (polypeptide N-acetylgalactosaminyltransferase 2)
- Pck2 (phosphoenolpyruvate carboxykinase 2 (mitochondrial))
- Tssk3 (testis-specific serine kinase 3)
- Ankle1 (ankyrin repeat and LEM domain containing 1)
- Xpnpep3 (X-prolyl aminopeptidase 3)
- Extl2 (exostosin-like glycosyltransferase 2)
- Abl1 (ABL proto-oncogene 1, non-receptor tyrosine kinase)
- Mgat5b (alpha-1,6-mannosylglycoprotein 6-beta-N-acetylglucosaminyltransferase B)
- Mtpap (mitochondrial poly(A) polymerase)
- Xxylt1 (xyloside xylosyltransferase 1)
- Abl2 (ABL proto-oncogene 2, non-receptor tyrosine kinase)

Genes annotated directly: enables, IEA (12):
- Lap3 (leucine aminopeptidase 3)
- Ppm1n (protein phosphatase, Mg2+/Mn2+ dependent 1N)
- Ppef2 (protein phosphatase with EF-hand domain 2)
- Ppef1 (protein phosphatase with EF-hand domain 1)
- Dcp2 (decapping mRNA 2)
- Npepl1 (aminopeptidase-like 1)
- Mre11 (MRE11 double strand break repair nuclease)
- Pepd (peptidase D)
- Smg6 (SMG6 nonsense mediated mRNA decay factor)
- Ppm1b (protein phosphatase, Mg2+/Mn2+ dependent, 1B)
- Ppm1a (protein phosphatase, Mg2+/Mn2+ dependent, 1A)
- AABR07002969.1

Genes annotated directly: enables, ISS; ISO (8):
- Atp2c1 (ATPase secretory pathway Ca2+ transporting 1)
- Xylt2 (xylosyltransferase 2)
- Pomgnt1 (protein O-linked mannose N-acetylglucosaminyltransferase 1 (beta 1,2-))
- Xpnpep1 (X-prolyl aminopeptidase 1)
- Gyg1 (glycogenin 1)
- Mgat2 (alpha-1,6-mannosyl-glycoprotein 2-beta-N-acetylglucosaminyltransferase)
- Tdp2 (tyrosyl-DNA phosphodiesterase 2)
- Mgat5 (alpha-1,6-mannosylglycoprotein 6-beta-N-acetylglucosaminyltransferase)

Identifier: GO:0030145
Synonyms: manganese binding; Mn binding
Parent terms: is a transition metal ion binding
